Organism: Homo sapiens
Source: Harmonizome dataset CCLE Cell Line Gene Mutation Profiles
Set type: cell line
Association: gene-cell line associations by mutation of gene in cell line
Measurement: gene mutation by hybrid capture sequencing

Genes (39):
- AAK1 (AP2 associated kinase 1)
- ADAM17 (ADAM metallopeptidase domain 17)
- ADAM22 (ADAM metallopeptidase domain 22)
- ADAMTSL3 (ADAMTS like 3)
- ALPK2 (alpha kinase 2)
- ARNT (aryl hydrocarbon receptor nuclear translocator)
- BCL9 (BCL9 transcription coactivator)
- BRD2 (bromodomain containing 2)
- CD44 (CD44 molecule (IN blood group))
- CDC42BPB (CDC42 binding protein kinase beta)
- CTBP2 (C-terminal binding protein 2)
- CUBN (cubilin)
- DBF4 (DBF4-CDC7 kinase regulatory subunit)
- EIF4G1 (eukaryotic translation initiation factor 4 gamma 1)
- EP300 (EP300 lysine acetyltransferase)
- ERBB4 (erb-b2 receptor tyrosine kinase 4)
- ERCC2 (ERCC excision repair 2, TFIIH core complex helicase subunit)
- GTSE1 (G2 and S-phase expressed 1)
- ITPR2 (inositol 1,4,5-trisphosphate receptor type 2)
- KAT6B (lysine acetyltransferase 6B)
- LGR5 (leucine rich repeat containing G protein-coupled receptor 5)
- MAML3 (mastermind like transcriptional coactivator 3)
- MAP3K1 (mitogen-activated protein kinase kinase kinase 1)
- MAP4K2 (mitogen-activated protein kinase kinase kinase kinase 2)
- MAST2 (microtubule associated serine/threonine kinase 2)
- NCAM1 (neural cell adhesion molecule 1)
- NCOA3 (nuclear receptor coactivator 3)
- NFIA (nuclear factor I A)
- PCDH15 (protocadherin related 15)
- PDE4DIP (phosphodiesterase 4D interacting protein)
- PPM1E (protein phosphatase, Mg2+/Mn2+ dependent 1E)
- RPS6KA5 (ribosomal protein S6 kinase A5)
- RUNX2 (RUNX family transcription factor 2)
- TEC (tec protein tyrosine kinase)
- TMPO (thymopoietin)
- TP53 (tumor protein p53)
- TPR (translocated promoter region, nuclear basket protein)
- TRPS1 (transcriptional repressor GATA binding 1)
- VPS13B (vacuolar protein sorting 13 homolog B)

Gene set: CAL851
disease: adenocarcinoma, breast (Cell Line Ontology, CLO_0002190)
